GO term: endonuclease activity
Species: Candida dubliniensis CD36
Database: Gene Ontology annotations
Description: Catalysis of the cleavage of ester linkages within nucleic acids by creating internal breaks.
Identifier: GO:0004519
Parent terms: is a nuclease activity
Child terms with annotated genes: DNA endonuclease activity (5); RNA endonuclease activity (11)
Aspect: molecular function
Evidence codes: IEA electronic annotation

Genes annotated directly (2):
- APN2 (DNA-(apurinic or apyrimidinic site) lyase): enables, IEA
- RAD2 (ssDNA endodeoxyribonuclease): enables, IEA

Further genes annotated to more specific terms (15):
- RBT7 (Rbt7p)
- KEM1 (chromatin-binding exonuclease)
- RNH1 (Rnh1p)
- CD36_53930 (uncharacterized protein)
- RAD1 (ssDNA endodeoxyribonuclease)
- NTG1 (bifunctional N-glycosylase/AP lyase)
- MRPL3 (mitochondrial 54S ribosomal protein mL44)
- FPG1 (Fpg1p)
- CD36_25730 (uncharacterized protein)
- DNA2 (bifunctional ATP-dependent DNA helicase/ssDNA endodeoxyribonuclease)
- CD36_50310 (ribonuclease)
- CD36_82740 (uncharacterized protein)
- RNY11 (ribonuclease)
- CD36_11790 (mitochondrial 54S ribosomal protein mL57)
- CDL1 (Cdl1p)
